Organism: Mus musculus
Source: MSigDB 2026.2.Mm, GO biological process

Members (15):
- Abcg3 (ATP binding cassette subfamily G member 3)
- Slc2a9 (solute carrier family 2 (facilitated glucose transporter), member 9)
- Slc22a13 (solute carrier family 22 (organic cation transporter), member 13)
- Slc22a12 (solute carrier family 22 (organic anion/cation transporter), member 12)
- Slc17a2 (solute carrier family 17 (sodium phosphate), member 2)
- Slc17a3 (solute carrier family 17 (sodium phosphate), member 3)
- Umod (uromodulin)
- Slc17a1 (solute carrier family 17 (sodium phosphate), member 1)
- Slc29a3 (solute carrier family 29 (nucleoside transporters), member 3)
- Slc17a4 (solute carrier family 17 (sodium phosphate), member 4)
- Slc23a1 (solute carrier family 23 (nucleobase transporters), member 1)
- Slc29a2 (solute carrier family 29 (nucleoside transporters), member 2)
- Slc52a2 (solute carrier protein 52, member 2)
- Abcg2 (ATP binding cassette subfamily G member 2 (Junior blood group))
- Abcc4 (ATP-binding cassette, sub-family C member 4)

Gene set: GOBP_URATE_TRANSPORT
urate transport
Exact source: GO:0015747
